TG(18:0/20:4(8Z,11Z,14Z,17Z)/22:5(7Z,10Z,13Z,16Z,19Z))
Homo sapiens, Harmonizome dataset HMDB Metabolites of Enzymes

Link: http://www.hmdb.ca/metabolites/HMDB45367
Set type: metabolite
Association: protein-metabolite associations by manual literature curation
Measurement: association by literature curation

Genes (34):
APOA1, APOA4, APOA5, APOB, APOC3, APOE, CD36, CEL, CES1, CETP, CPT1A, CPT1B, CPT2, DGAT1, DGAT2, LIPA, LIPC, LIPE, LIPF, LIPG, LPL, MGLL, MOGAT1, MOGAT2, MOGAT3,
MTTP, P4HB, PLB1, PNLIP, PNLIPRP1, PNLIPRP2, PNPLA3, PNPLA4, SLC27A1
